# RARA (retinoic acid receptor alpha)

Organism: Homo sapiens
Source: ChEA3 tissue library, upper GI
Content: genes co-expressed with the factor in samples of this tissue

Co-expressed genes (300):
RP11-172F4.2, AKAP11, MORC1, NPM1P24, GOLGA2P9, GTSF1, MIR1915HG, PTPRN2, SLC10A1, IGSF22, FRMD5, FOXO1, HIC1, KCNF1, AC007229.3, SRRM4, ZNF662, SLC25A11, PLK4, ZKSCAN2, CEP41, CATSPERD, PNLIPRP2, LIN54, ANP32BP3,
CNOT7P2, SUCLA2P1, MTCYBP4, C6orf163, MAT2B, TMEM86A, SCRT2, NPM1P18, KIF5C, BAD, SRR, RP11-356O24.1, DHRS1, RP11-465N4.2, RP11-452D2.2, RP11-401N16.2, COA4, TCN2, TXNDC2, POLR3GL, NTS, RP11-571F15.2, RPL12P37, RP1-152L7.8, CCDC159,
RP4-665N4.4, SMKR1, C11orf68, MTCO3P12, FEZF1, USP12, TMEM214, TXNL4B, MANBA, KIAA2013, RP11-574F21.3, TMEM187, TIMM8A, GCLC, HDX, SSH3, PADI4, TSSK3, P2RY11, ELOF1, CTC-550B14.1, RP11-353H3.1, THOC2, CDYL, ZNF496,
RPL23AP7, NIPAL4, RPL12P30, PTS, BCRP2, CHIC2, MTRNR2L7, TNFRSF19, RP4-673D20.6, RPL31P11, SPAG8, TMEM78, SRM, CUTC, SELENOI, REV3L, CMC4, PLPPR3, SLC25A35, CTC-479C5.12, FNDC4, CCDC149, LARGE1, PRPH2, TMEM11,
EPHB2, TRBC2, RP5-882O7.1, RPS23, RPL23AP74, STAU2, TRAPPC3, GRSF1, PRG4, PDE4A, TMEM62, FAHD2A, GFRA2, EVC2, GS1-124K5.12, ZCCHC12, GPR132, ZNF8-ERVK3-1, RPL31P57, CABLES1, ZNF12, CTA-253N17.1, RPS10P16, USP16, BNIPL,
ARF6, NME9, RPL13AP2, SLC39A11, TRAPPC2, ANKRD46, YME1L1, POMGNT2, RABGEF1, SNUPN, WDR73, VIRMA, APOM, MB21D2, MDH1B, ACO1, GNG7, LENG9, ZNF418, A1CF, PPP1R35, TIMM17A, HMGB1P35, GLYR1, RP11-34P1.2,
IFT122, NACA4P, MTATP8P2, CMBL, RGPD4, TMOD1, VPS50, AC090602.2, SELENBP1, OR6C1, DACH1, ERCC2, PDE1A, DEMA1, AC090286.2, MTCO1P12, TRMT112P3, KCTD9P1, TANGO2, SLC25A26, F8A3, SLC2A7, ZNF524, RP11-744K17.8, OTUD3,
PSMD7, CIP2A, EXOSC4, CNNM1, SYT17, NLRP3, ENY2, ENOX2, PATE2, TPT1P9, CIRBP, RP11-134E15.2, COA6, ZNF675, GK2, RP11-748L13.2, CEP19, LINGO4, CISD2, DMRT1, RP5-1022E24.6, PCSK7, AC009237.16, IQCE, LUC7L,
AC079987.2, RPL12P38, HLA-DRB9, RNASEK-C17orf49, RP11-14J16.1, COX6B1P7, KRTAP12-4, HEXA, NOTCH2NLA, CCNH, AC006499.2, CTD-2165H16.3, RP11-1012A1.10, AC007064.25, RP11-701P16.3, MFGE8, RP11-197O8.1, MTCO3P41, RP11-113D19.9, OR4A6P, RP11-369J21.11, TRBV25OR9-2, RP11-803B1.3, RP11-113D6.3, OR5BQ1P,
MTATP6P23, AC006445.1, RP11-61K20.1, RP13-34L8.8, USP9YP33, RP3-492P14.2, RP11-130N24.2, RP11-702M1.2, HNRNPA3P11, RP11-294C11.10, AC092421.1, OR9Q2, ABCF2P2, ISCA1P6, NFS1, RP11-1281K21.9, SERF1AP1, OR51AB1P, ASH2LP1, BRD9P1, RP11-822E23.4, LELP1, GHC-602D8.2, TRAV33, AC110620.1,
SPACA5B, IGHV3-30-2, OR11K2P, CTD-3074O7.7, RP1-203C2.4, KLF8P1, OR8S21P, MTCYBP27, RP11-20E23.1, RP11-54P19.1, RP11-541G7.4, RP11-104D21.1, RP11-322A17.1, AC009310.1, RP11-463M16.5, PBX3, MICF, RP4-771M4.2, ZNF271P, UBFD1P1, OR11I1P, RP11-409O11.3, IFNWP5, CTC-352P4.1, CTB-113I20.1,
OR4N5, TRAJ51, H2AC3P, MTND4LP21, ASB17, GIPC2, RP11-341A11.3, AC006499.6, RP11-598D12.5, NLRP11, TRIM44, GU182357.5, CYP4F34P, RP5-1024G6.9, AP002530.2, ACTRT1, AC023274.6, CTD-2085J24.5, RP11-529I21.2, VN1R68P, SLC4A7, RP11-72M10.7, AC006499.4, CTD-2151A2.3, IGLCOR22-2
